PMC6981291 F1
Homo sapiens, Enrichr library PFOCR Pathways 2023

Study: PMC6981291
Set type: genes read from a pathway figure of a published paper
Resource: https://pfocr.wikipathways.org/

Genes (22):
G6PDX, G6PD, TF, PRX, HMOX1, PDK1, GCLC, ABCB7, PGD, GCLM, SOD1, GAPDH, SOD2, EN2, TRF, FES, GAPDH-PS15, TKT, TALDO1, CAT, HK2, ME1
